# Hypoxia

Organism: Homo sapiens
Source: miEAA, HMDD precursor

microRNAs (7):
hsa-mir-34b, hsa-mir-34a, hsa-mir-18a, hsa-mir-210, hsa-mir-23a, hsa-mir-19a, hsa-mir-155
